Organism: Homo sapiens
Source: DSigDB
Evidence: PubChem bioassay activity

Targets (6):
- ARNT (aryl hydrocarbon receptor nuclear translocator): AC50_uM 101.28 uM
- IDH1 (isocitrate dehydrogenase (NADP(+)) 1): Potency 0.4109 uM
- NR0B1 (nuclear receptor subfamily 0 group B member 1)
- PAX8 (paired box 8)
- TACC3 (transforming acidic coiled-coil containing protein 3): AC50_uM 101.28 uM
- TDP1 (tyrosyl-DNA phosphodiesterase 1): Potency 0.92 uM

Compound: Centaureidin
